Curated Gene Ontology annotations of one organism
Evidence codes: EXP inferred from experiment

extracellular region (cellular component, GO:0005576)
- CLE1 (CLAVATA3/ESR (CLE)-related protein 1): located in, EXP PMID:20497349
- CLE2 (CLAVATA3/ESR (CLE)-related protein 2): located in, EXP PMID:20497349

host cell cytoplasm (cellular component, GO:0030430)
- CLE1: located in, EXP PMID:20497349
- CLE2: located in, EXP PMID:20497349

host extracellular region (cellular component, GO:0043655)
- CLE1: located in, EXP PMID:20497349
- CLE2: located in, EXP PMID:20497349

Organism: Heterodera glycines
